Organism: Rattus norvegicus
Source: miEAA, GO Annotations indirect mature

microRNAs (10):
rno-miR-103-3p, rno-miR-107-3p, rno-miR-138-5p, rno-miR-140-5p, rno-miR-19b-3p, rno-miR-200a-3p, rno-miR-27a-3p, rno-miR-34a-5p, rno-miR-93-5p, rno-miR-9a-5p

microRNA set: regulation of lipid storage (GO:0010883)
